microRNA set: MFSD11
Species: Homo sapiens
Database: miEAA, NPInter mature

microRNAs (6):
hsa-miR-1289, hsa-miR-198, hsa-miR-361-3p, hsa-miR-520a-3p, hsa-miR-525-3p, hsa-miR-665
